Organism: Mus musculus
Source: Enrichr library MGI Mammalian Phenotype Level 4 2024
Set type: genes associated with a phenotype
Resource: http://www.informatics.jax.org/

Genes (14):
- Atp2b2 (ATPase, Ca++ transporting, plasma membrane 2)
- Clrn1 (clarin 1)
- Coch (cochlin)
- Ctnna2 (catenin alpha 2)
- Espn (espin)
- Grid2 (glutamate receptor, ionotropic, delta 2)
- Grxcr2 (glutaredoxin, cysteine rich 2)
- Myo6 (myosin VI)
- Mbp (myelin basic protein)
- Qki (quaking, KH domain containing RNA binding)
- Slc4a11 (solute carrier family 4, sodium bicarbonate transporter-like, member 11)
- Sptbn4 (spectrin beta, non-erythrocytic 4)
- Ush1g (USH1 protein network component sans)
- Wnt1 (WNT family member 1)

Gene set: Reduced Linear Vestibular Evoked Potential MP:0004814
